Organism: Homo sapiens
Source: Gene Ontology annotations
Aspect: biological process
Evidence codes: IDA direct assay; IEA electronic annotation; IMP mutant phenotype

Genes annotated directly (3):
- TRIM65 (tripartite motif containing 65): acts upstream of or within, IMP (has input IFIH1) PMID:28031478 | involved in, IEA
- HDAC6 (histone deacetylase 6): involved in, IMP PMID:23962722; IEA
- ISG15 (ISG15 ubiquitin like modifier): involved in, IDA PMID:33727702

Further genes annotated to more specific terms (1):
ABCA3

GO term: positive regulation of protein oligomerization
Any process that activates or increases the frequency, rate or extent of protein oligomerization.
Identifier: GO:0032461
Synonyms: up regulation of protein oligomerization; up-regulation of protein oligomerization; upregulation of protein oligomerization
Parent terms: is a positive regulation of protein-containing complex assembly; is a regulation of protein oligomerization
Regulates: positively regulates protein complex oligomerization
Child terms with annotated genes: positive regulation of protein homooligomerization (1)
